TCF7L2 (transcription factor 7 like 2)
Homo sapiens, DoRothEA

Confidence scale: A (highest, curated) to E (lowest, predicted from motifs or co-expression)

Confidence A, negative mode of regulation (1):
VIM

Confidence A, positive mode of regulation (19):
- MYC (MYC proto-oncogene, bHLH transcription factor)
- STAT3 (signal transducer and activator of transcription 3)
- GLCE (glucuronic acid epimerase)
- CXCL8 (C-X-C motif chemokine ligand 8)
- SNAI2 (snail family transcriptional repressor 2)
- DKK1 (dickkopf Wnt signaling pathway inhibitor 1)
- BIRC5 (baculoviral IAP repeat containing 5)
- LEF1 (lymphoid enhancer binding factor 1)
- CCND1 (cyclin D1)
- TNFRSF11B (TNF receptor superfamily member 11b)
- CTNNB1 (catenin beta 1)
- CD44 (CD44 molecule (IN blood group))
- MMP7 (matrix metallopeptidase 7)
- FGF18 (fibroblast growth factor 18)
- TCF7 (transcription factor 7)
- ABCB1 (ATP binding cassette subfamily B member 1)
- GLI2 (GLI family zinc finger 2)
- AXIN2 (axin 2)
- SP5 (Sp5 transcription factor)
